Organism: Candida albicans SC5314
Source: Gene Ontology annotations
Aspect: cellular component
Evidence codes: IBA biological aspect of ancestor; IEA electronic annotation

Genes annotated directly (3):
- HMG1 (hydroxymethylglutaryl-CoA reductase (NADPH)): located in, IEA
- BFR1 (Bfr1p): is active in, IBA
- ERG9 (bifunctional farnesyl-diphosphate farnesyltransferase/squalene synthase): located in, IEA

Further genes annotated to more specific terms (148):
CAALFM_C502390CA, SPC2, EMP46, ALG8, ECS3, CAALFM_C209290WA, ALG11, CAALFM_CR00990WA, PMT1, CAALFM_C505020CA, SEC12, CAALFM_C402240CA, PMT2, SRP101, ALG6, OST1, CAALFM_C505040WA, DPM2, CWH43, CAALFM_CR01490CA, ZRC1, SAR1, CAALFM_CR04280CA, CSH3, CAALFM_C111620WA,
KRE62, SEC22, SPF1, CAALFM_C703040WA, CAALFM_C500040CA, OLE2, CAALFM_CR08470WA, CAALFM_C403130WA, CAALFM_C209780CA, CAALFM_C402420CA, GPI8, CAALFM_C304780CA, GYP8, SKN1, CAALFM_C702470CA, CAALFM_C210790CA, CHO1, CAALFM_C404440WA, CAALFM_C305840WA, SSH1, CAALFM_C210010CA, CAALFM_C504550WA, CAALFM_C604100WA, ALK8, CAALFM_C204730WA,
CAALFM_CR07660CA, ORM1, ALG5, ERG3, CYB5, CAALFM_C303760WA, YEA4, CDC48, KRE6, SPC3, CDS1, HLJ1, FEN1, GPI2, GEF2, ERG24, CAALFM_C305280CA, CAALFM_C306750WA, ERG251, KSR1, CAALFM_C703980WA, ARE2, DOA10, SKN2, SPO7,
ROT1, CAALFM_CR05700CA, FEN12, SEC61, CWH41, GPI13, HUT1, YDC1, CAALFM_C210200WA, CAALFM_C102510WA, CAALFM_C601370WA, CAALFM_C604370WA, SUR2, ALG9, KAR5, GPI7, CAALFM_C501410CA, ABG1, CAALFM_C304360WA, ICE2, CAALFM_C503120WA, STE24, CAALFM_C109280WA, CAALFM_C111600WA, SLY41,
OLE1, ERV46, CAALFM_C104280CA, SPT14, ERG27, SMP3, CAALFM_C200790CA, CAALFM_CR03430WA, CAALFM_C202800WA, CHS7, CAALFM_C107440WA, ERG4, CAALFM_C101400CA, CAALFM_C402950CA, GPI15, SEC63, CAALFM_C404980WA, DPM3, VTI1, CAALFM_C703050WA, ERG25, PMT4, PMR1, CAALFM_CR10810CA, CAALFM_C600710WA,
CAALFM_C503430WA, BIG1, YBH3, CAALFM_C600890WA, SAC1, CAALFM_CR05140WA, SEC62, RCE1, CAALFM_C306410CA, NUS1, CAALFM_C404090CA, ECM39, DPM1, CAALFM_C207810WA, TSC13, CAALFM_CR02380CA, WBP1, CAALFM_C404180CA, ERO1, CAALFM_C302690CA, CAALFM_C307130WA, CAALFM_C601210WA, MCD4

GO term: nuclear outer membrane-endoplasmic reticulum membrane network
The continuous network of membranes encompassing the nuclear outer membrane and the endoplasmic reticulum membrane.
Identifier: GO:0042175
Synonyms: nuclear membrane-endoplasmic reticulum continuum; nuclear membrane-ER network
Parent terms: is a membrane; part of endomembrane system
Child terms with annotated genes: nuclear outer membrane (1); endoplasmic reticulum membrane (148); Nem1-Spo7 phosphatase complex (1)
